# GLI2 (GLI family zinc finger 2)

Organism: Homo sapiens
Source: ChIP-Atlas target genes
Method: ChIP-seq peaks within 1 kb of the transcription start site, averaged over public experiments; at most 1,000 genes are listed

Genes ranked by mean peak score (1000):
MTRNR2L8, GET4, MTRNR2L2, SP1, RGPD2, RGPD1, SP2, EVI5L, LAMP1, RFX1, VPS33A, DNM2, HEXA, CPN2, ANKHD1-EIF4EBP3, ANKHD1, ATF7-NPFF, ATF7, CDK12, TOM1L2, DRC3, TMEM248, TRMO, LRP6, NDUFS7,
RAB5B, TTC1, MVK, NLK, FAM53C, CDC25C, ATP5F1B, PRKCI, CCT2, WASHC2C, GNB2, POLR2J3, INO80, CALCOCO1, RPS19, IREB2, CTDP1, G3BP1, LARP1, LRCH4, FBXO24, WASHC2A, KHSRP, SIRT4, HOXC5,
FUS, PDXDC1, PWWP2A, AHCYL2, SLC25A25, NAIF1, HPS5, GTF2H1, CLPTM1, DENR, METTL1, EEF1AKMT3, ITGB3BP, EFCAB7, CYCS, ARRDC4, HOXA9, CIC, POLG, SRCAP, LOC730183, AK2, IL17F, MED21, QSER1,
ARF3, THG1L, BORCS7, EXD1, CHP1, CCDC59, ZNF444, ZSWIM3, ILF3, ACOT8, ITFG2, MTRNR2L9, DUS3L, EIF3B, MTO1, SLC25A11, RNF167, POLR3B, LTA4H, GTPBP10, TFPT, PRPF31, KIAA0319, ATG5, KNL1,
BZW2, ANKMY2, RPL5, ABHD2, DIABLO, ZNF687, STAT6, OSBP, KDM4B, VCPIP1, C8orf44-SGK3, HIBADH, CLN3, FRMD5, BLOC1S1, IQCH, AAGAB, UROS, BCCIP, RBBP5, MRPL48, CREM, RRN3, RPS11, GFM1,
FAM168A, DNAJB12, DOHH, RPS6, RPA2, RMND1, DCPH1, MTHFR, JOSD2, CLCN6, DDX41, VPS41, TBC1D10B, MYL11, UBE2Q1, ANKRD13A, BCAS3, DCXR, CAND1, NME1-NME2, NME1, CYTH2, TMEM259, ATG101, TMEM18,
NUP155, TIPIN, NBPF1, MYL12A, ADI1, ATP5MC2, TRIP4, LARS1, CZIB, TMEM168, ENSA, SPRTN, EXOC8, COMMD4, PAFAH2, CDK4, PIK3R3, RPS26, DCTN4, ZBTB3, TDG, HMGCR, CDIPT, FEM1A, CDC5L,
MRPL45, IFT52, TNPO3, SMARCAL1, LUC7L2, CCNI, SYNCRIP, AP5Z1, ZNF740, MICU2, FSIP1, CSAD, TRAPPC9, RPL24, FLAD1, NOL6, FNTB, CHMP7, ATP5MF-PTCD1, ATP5MF, SMG5, MMACHC, CCDC163, DNAAF3, WASHC4,
LCMT2, KDM3A, MAPDA, RIC8B, MAF1, KMT5C, H2AZ2, COMMD9, ING4, GUK1, NAPA, SYS1, PAXBP1, HUS1, FDXACB1, CFAP68, RACGAP1, PLD6, MGAT1, MED1, ULK4, MRPL42, MCRS1, CEP162, STK38L,
RBM28, TMEM209, GATAD2A, CYP51A1, STYXL1, HSPA9, CNPY2, YWHAE, RPL10A, MCOLN1, BRAP, AP3S2, ACAD10, UBE2B, NEURL2, CTSA, CDKL3, KAT5, HDAC4, DYNC2I2, CACYBP, ATP6V1C1, SAXO1, RRAGA, EIF4B,
BUB1B, FANCI, PTPN4, NBN, ERCC6L2, PPP5D1P, OGDH, CALM3, TIPARP, SNRPF, PNPLA8, NPTN, NDUFB3, ICE2, FIS1, HYCC2, DNAJA3, TMEM242, STIP1, NPRL2, CYB561D2, YY1AP1, TMTC3, TMBIM6, RNASEK,
DAP3, CEP290, SUMF1, RBM6, SUGP1, SPRING1, RNFT2, MAU2, FBXL19, CDON, HDAC2, TARBP2, PRMT2, CCDC146, TRIM15, QRICH1, IQUB, SF3B5, RPL23, KLHDC10, ASH2L, PRKAR1A, PHF5A, DPY19L4, ACO2,
PLK3, BTRC, AASDH, PPIP5K2, GRN, GIN1, POR, SNX8, OSGEP, HNRNPH2, GPBP1, APEX1, SEPTIN7, RAB11B, MARCHF7, SNX15, RAD52, COQ7, ATP6V0D1, VIPAS39, S100A13, PPM1D, CHTOP, AHSA1, YEATS4,
TBC1D30, LTN1, GNS, KMT2D, PPP2R3B, NFYC, NDUFB1, HERC1, CPSF2, CCDC174, TMEM60, PHTF2, PHF12, HYCC1, TIMM22, SLC35E2A, RAB5A, PASD1, EFHB, UTP18, TCAF1, RPL6, PTPN11, MBTD1, MARS1,
CYB561D1, ARHGAP9, ABI1, CCDC28A, ZZZ3, AAAS, SUCO, SELENOW, NAGPA, HEMK2, GBA1, ASNS, WASHC5, NSMCE2, LSR, ASH1L, THAP1, TCERG1, NACA, LEO1, CALR3, C19orf44, RPLP0, NUF2, GPN3,
FAM216A, DPP8, MTRFR, FASTKD4, MTFMT, MRPL27, EME1, EFTUD2, DNAAF19, ABCB8, STEAP2, SACM1L, POT1, MICOS13, HSD11B1L, DGAT2, ANAPC5, UBC, RPS14, ETFA, THNSL1, PSMD9, HPD, HACD2, BZW1,
SLC52A3, ZDHHC5, TBX3, RBM23, MTRNR2L10, EIF4G2, EIF4A1, CCDC77, MGRN1, GPATCH3, COQ9, CIAPIN1, ZBTB21, DMXL2, CDC73, TAF15, SLC24A1, RFC5, KIFC1, INTS14, HNRNPC, BSDC1, DCAF7, PMF1-BGLAP, PMF1,
METTL2B, IMP3, PPP2R5B, MPC2, DCAF6, SNUPN, NOL8, FGD4, CENPP, ZNF576, RPL29, ORC4, MBD5, IRGQ, FBXO16, PIF1, GARIN5A, EMC10, DDX23, CEP120, TSFM, LEMD3, HSPBP1, DOLPP1, DLAT,
C2orf42, WDR62, THAP8, SMIM15, ERGIC2, TBCK, STX5, SPOP, SLC35E2B, NUTM1, NOP10, AIMP1, SMC3, PARK7, NOP14, GRK4, DCP1B, CAMKK1, TTC32, RBMXL1, KYAT3, CCDC97, ATG4C, VTA1, SNX5,
NMBR, MRTFA, MGME1, AHCTF1, VPS37A, RFC2, MRPL10, LRRC46, FMC1-LUC7L2, FMC1, FBXO22, CNOT7, CACHD1, MYG1, LANCL2, BRMS1L, ASCC1, ANAPC16, TARDBP, SLC39A6, RPAP2, GLMN, ZMYM6, TUBGCP5, RPGRIP1L,
RITA1, RELL1, PPRC1, NDUFA2, LSM8, IK, FTO, DDX54, BTBD10, BDP1, SF3A3, PDE12, FBXO33, C12orf43, UBE2D3, MTBP, MRPL13, MARCHF6, PTGES3, PMVK, GMNN, SKAP2, IMMT, ESYT2, EEPD1,
TIMM13, TEX19, PIP4P1, HDGFL2, HASPIN, GGPS1, CREBL2, CENPN, ARID4B, ZSCAN25, PRKCSH, NAGK, ODAD3, TRDMT1, OCIAD1, INO80C, BMF, WDR73, SPAG16, RPS15, PDE4A, MRPS11, MRPL46, DNAJC28, DDX42,
CCDC47, TIMM17A, MT1X, FRAT2, EIF2D, ZFC3H1, THAP2, RAP2A, NDUFAF1, WASF2, TCF3, SUPV3L1, SRRT, PPIL2, COXFA4, MBD4, IFT122, FLCN, FAM220A, ZSCAN22, USP36, TGOLN2, STAT2, GTF2IRD2B, GABPB1,
ERAP1, DDX46, SH3BP5L, RSPH3, MBLAC1, TAF6, HMBS, FAM133B, DYNC2I1, CNPY4, TOMM40, TOMM22, SLC25A42, SF3A1, RBM42, EGR1, CCDC157, CCDC124, ZNF292, WBP2, UBQLN1, STT3A, RAMAC, MLH1, LIN54,
EPM2AIP1, EIF3M, SMIM10L1, PRH1-TAS2R14, LMTK2, ABCF2, TRAF6, SEC23B, RAG1, PPP1R12B, NEIL1, MST1, LARP4, KBTBD6, IFNAR1, ATP8A1, TATDN3, SCAMP2, SARNP, RSL24D1, PSIP1, POLDIP3, ORMDL2, NSL1, LMAN2,
UFSP2, POC5, KPNA2, KLHL12, HAGH, FAHD1, DIP2B, ANP32E, SWSAP1, PRMT1, POLE3, NR1H3, MRPL33, MAN2C1, C9orf43, ACP2, PPP6R1, GINS3, ANKFY1, MSL2, C9orf72, AGBL3, SHBG, RPL23A, PPIL3,
NIF3L1, FXR2, ENTPD5, DAZAP2, RIMOC1, BBOF1, AURKAIP1, ATG9A, AP1G2, ANKZF1, TMEM87A, RND1, RAE1, PES1, HNRNPA1, GANC, CBX5, BORCS5, TSC1, PSMB5, GFI1B, DSTYK, CACTIN, ZSWIM4, MRPL44,
KNTC1, GLCE, DNMT1, ZNF207, TTC17, TMEM170A, RPS13, PRC1, PGD, MTHFD1, LPAR5, CRCP, PEX39, ZNF143, UBAP2, TCAIM, STEAP1, SIRT6, POP7, KAT6B, IKZF5, CSTF3, ANKRD24, ACADSB, USPL1,
TMEM258, TMEM167B, PGAP2, IFRD2, HMGB1, HEATR3, FRAT1, FEN1, TTC23, TP53BP1, STK11IP, SLC3A2, RPS3, NOL11, LRRC28, FITM2, STMP1, PDAP1, MAP3K7, CALCOCO2, BUD31, TAB1, SPHK2, RPL18, MED11,
IPO13, HOMER1, HES1, FAM227B, DTWD1, WARS2, RAD9A, PPFIA3, LOC112694756, CEP350, C19orf73, ARPC3, ZNF862, ZNF286A, TMCO6, SUGCT, SERF2, PPM1G, MPLKIP, GPHN, CUTC, COX15, CASC3, ADAP1, TOM1,
SSBP1, RIOK2, RCCD1, RAD51, FUBP1, DNAJC14, DNAJB4, BAG6, ZNF564, STRAP, RWDD1, NUDT15, NEMP1, MVB12A, MAD1L1, KLHL18, KIF9, CCDC91, BLOC1S2, ZWILCH, UVSSA, RPL4, OIP5, NUSAP1, NUBP1,
LRPPRC, ING3, COPS7A, CCNT1, UQCRQ, THRAP3, SNAPC5, PDK1, PARP2, MZF1, MRPS35, KANSL2, GDF9, B9D1, ALDH4A1, TTC5, TMPRSS4, SLC33A1, INAFM2, GTF2IRD2, ZBED11, TRIAP1, SLC39A9, NT5C3A, MFN2,
HMGCS1, FAN1, ERH, C19orf25, ATAD3A, AATF, CDC50A, TFCP2, NOP16, HIGD2A, DELE1, COX7C, ZFYVE19, PIKFYVE, PEAK1, NUP42, MOSPD3, HMG20A, DNAJC17, CUTA, TUBD1, THAP12, SUGT1, SCARB1, RPS6KB1,
PPP4R3B, NR6A1, MFAP3, GVQW3, FUT1, FAM114A2, CSNK1A1, YJU2, UFC1, DRC8, EDC3, CYP20A1, ZNF384, TMEM39B, SYMPK, RTTN, RPL37, RC3H2, PCCB, MBD1, HECTD1, GTF2A1, GOLGA5, FOXA3, ATP9B,
TPP1, TMEM222, SEC11A, RHBDD3, HSD17B4, EWSR1, DCTN2, CRNKL1, CFAP61, CDK19, AMD1, ZKSCAN2, UBN2, SPATA24, SKIC2, RINT1, NSRP1, NPM1, NELFE, C2CD5, ATG16L2, XPNPEP3, TNFAIP8, ST13, DLD,
ZNF408, TMEM138, THAP7, SNRNP200, SMDT1, GOT2, FAM221A, CYB561A3, BAZ1B, ARHGAP1, APTX, ZNF565, ZNF146, UTP11, TSACC, TOLLIP, PKNOX1, CCT3, ZCWPW1, POLR2E, PBLD, MEPCE, MALSU1, HPSE, HNRNPH3,
GTSE1, CSDE1, CCDC90B, ZBTB37, RPS28, NDUFA7, MRPL1, FZD1, CCDC167, CAD, SRP14, SNRPE, PRDX1, PIGBOS1, PIGB, PDIA4, NHLRC1, ACYP2, USF1, TROAP, SUPT5H, SLC12A9, RAB28, NDUFS3, NDUFA5,
KBTBD4, ANKRD40CL, ZNF248, INTS4, E4F1, CFAP43, C19orf48P, WHR1, PSMD1, PDCD6IP, FOS, EIF3E, DXO, DMXL1, CDC23, VAMP1, USP32, SIRT1, SFSWAP, NAA38, KPTN, GMPPA, METTL13, CYB5D1, CLPB,
SORD, RPLP2, RNF5, PPP1R13L, POLR1G, POLD2, PIH1D2, PCIF1, PAF1, OTUB1, ORC2, NKAPD1, NCDN, KIAA0319L, FDPS, AGPAT1, SLC35F5, SLC25A28, KIAA1191, CEP41, VDAC3, USP35, RPL17-C18orf32, RPL17, PODNL1,
PIGO, KCTD21, HYAL2, DCAF15, BMS1, YIPF3, TRMT61B, SETDB2, POLR1C, POC1B-GALNT4, CAB39L, ARIH1, ADPGK, UBL3, TSSC4, TMEM106B, POU2F1, PCBP2, NRL, DCAF11, ANAPC15, ZNF497, SUPT3H, SGF29, RALY
